# regulation of endoplasmic reticulum tubular network organization

Organism: Canis lupus familiaris
Source: Gene Ontology annotations
Aspect: biological process
Evidence codes: IEA electronic annotation

Any process that modulates the frequency, rate or extent of endoplasmic reticulum tubular network organization.

Genes annotated directly (1):
- TMEM33 (transmembrane protein 33): involved in, IEA

Further genes annotated to more specific terms (1):
- LNPK (lunapark, ER junction formation factor)

Identifier: GO:1903371
Synonyms: regulation of endoplasmic reticulum tubular network organisation; regulation of ER tubular network organisation; regulation of ER tubular network organization
Parent terms: is a regulation of organelle organization
Regulates: regulates endoplasmic reticulum tubular network organization
Child terms with annotated genes: positive regulation of endoplasmic reticulum tubular network organization (1)
